Organism: Mus musculus
Source: Gene Ontology annotations
Aspect: biological process
Evidence codes: IBA biological aspect of ancestor; IEA electronic annotation; ISO sequence orthology; ISS sequence or structural similarity

Genes annotated directly (9):
- Zc3h8 (zinc finger CCCH type containing 8): involved in, ISS; IEA; ISO
- Snapc5 (small nuclear RNA activating complex, polypeptide 5): involved in, IEA
- Snapc1 (small nuclear RNA activating complex, polypeptide 1): involved in, IBA
- Ell (elongation factor RNA polymerase II): involved in, ISS; IEA; ISO
- Snapc3 (small nuclear RNA activating complex, polypeptide 3): involved in, IBA
- Polr3b (polymerase (RNA) III (DNA directed) polypeptide B): involved in, IBA; IEA; ISO
- Snapc4 (small nuclear RNA activating complex, polypeptide 4): involved in, ISS; IBA; ISO
- Ice1 (interactor of little elongation complex ELL subunit 1): involved in, IBA; IEA; ISO
- Ice2 (interactor of little elongation complex ELL subunit 2): involved in, ISS; IBA; IEA; ISO

GO term: snRNA transcription by RNA polymerase III
The synthesis of small nuclear RNA (snRNA) from a DNA template by RNA Polymerase III (Pol III), originating at a Pol III promoter.
Identifier: GO:0042796
Synonyms: snRNA transcription from Pol III promoter; snRNA transcription from RNA polymerase III promoter
Parent terms: is a transcription by RNA polymerase III; is a snRNA transcription
